Transcription factor: ZNF681 (zinc finger protein 681)
Species: Homo sapiens
Database: ChEA3, GTEx co-expression library
Content: the 300 genes whose expression follows the factor's most closely across GTEx samples

Co-expressed genes (300):
ZNF675, MTBP, ZNF726, ZNF714, CNOT6, FIGNL1, ZNF738, HELLS, MSH2, FANCG, SAMD10, ATAD5, BRI3BP, CCNF, INCENP, ZNF92, LINC01572, PHF6, MREG, PRPSAP2, ZNF430, B4GALT6, AARS2, C4orf33, CAND1,
ADGRF3, LINC02210, MAP3K9, DNAJC9, EED, RASGRP1, ZNF816, TMPO, PPAT, SASS6, NHLH2, SIDT1, USP48, POLQ, CDC7, RUMY4, PAXIP1, RUMY2, TIAM1, TONSL, ZNF724, RAD54B, PTK2B, KCND2, INTS2,
KDM2B, ADAM22, ZNF519, XRCC2, SMARCAD1, MAD2L1, TP73, WDHD1, CA10, CKAP2, RFC5, RUMY1, ZFP30, GINS1, CSTF2, DIRAS2, MCM4, PAFAH1B3, ORC6, PUS7L, NUDT21, RFC4, PSIP1, TEDC2, THOC3,
STIL, STXBP5L, TMEM68, CCDC138, MCM3AP-AS1, SLF1, OIP5-AS1, SPATS2, PCNA, HPDL, ZNF28, RFC3, IKZF2, PRIM1, NREP, C20orf204, ZNF544, TBC1D31, CAMK4, ZNF138, MBLAC2, PGAM1, MIXL1, BORA, SREBF2,
TAS2R4, GLCE, PRR14L, AGK, ESCO2, PSD3, FSTL5, GRM1, TCF19, MKI67, WDR76, C2CD5, FAT2, GABRA6, BUB3, FAM111B, STAM-DT, RAD51AP1, TSPAN5, AFTPH, GLMN, SHISA8, KDM4C, OBI1, PDIK1L,
CLVS2, ZNF702P, CENPK, CKMT1A, KRABD5, NEUROD1, SGO1, SH3GL2, ZIC4, MCM2, KCNK1, RMI2, GPR137C, MKRN2OS, PWWP2A, RCCD1, CKMT1B, ATP6V1G2, GRIA4, PKIB, SYT4, ZNF382, SCN2A, LEO1, ENO2,
SRGAP3, YEATS2, ZBED4, SEMA7A, REPS1, SRRM4, ZNF695, ZDHHC21, FBXO5, KCNC1, BMAL2, SFI1, TRIM11, IGLON5, CHN2, PAK5, FEN1, CBLN1, VHL, CACNB4, CDK1, MTMR4, CAMKK2, SNAP25, AP1S3,
DISP2, KIF11, NUSAP1, ZIC5, CEP72, PDCD6, SKA1, RHNO1, CALN1, ZNF721, KCNK9, PAX6, CCNE1, ZBTB33, PANK3, ZIC1, TFDP1, ZBTB18, CDH18, PCYOX1L, PAICS, PCLO, PMS2, AMER3, ZNF492,
NEUROD2, GABRB2, SLC6A7, RGS17, DSCC1, CDH22, CCNA2, ABLIM1, NPTX1, CHRNA6, ERCC6L, KCNAB3, BLNK, CCDC177, RMI1, ZNF257, AKAIN1, MYT1, MEGF11, DIP2B, ZNF296, CARNMT1, EXO1, ZWINT, ETV1,
KIFC1, RBM4B, SPC25, TRIM67, E2F7, KIF18B, POLR3G, CDC23, CDT1, CCNG2, MND1, CBLN3, RIT2, ANP32E, TOPBP1, CACNG2, PCDHA8, ZIC2, SUMO2, POP1, PCDHA5, CNPY1, RIMS1, UPF3B, PPIA,
SLC8A2, PTPRR, NEIL3, EN2, MMP24, NCAPG, CASP3, NCAPD2, PPIP5K1, RRM2, CRTAM, SMARCB1, VPS53, KIF20B, DEPDC1B, CCDC175, CENPM, GABRD, SGPP2, HLA-DPB2, KAZN, LINC02449, XKR6, ZDHHC13, CIP2A,
ABCG4, CDCA3, VSX1, MIR124-1HG, PCLAF, INIP, ZIC3, TMEM151B, SRRM3, RASGRF1, ZFP69B, BARHL2, NRXN2, ZNF625, NEUROG2, ZNF223, TRAF3, SYT2, OR1F1, STMN2, GFOD2, CENPA, DNMT1, CCNI2, LINC02010
